Organism: Homo sapiens
Source: Alliance of Genome Resources disease annotations
Evidence codes: IAGP association of genotype and phenotype

Associated genes (1):
- NT5C2 (5'-nucleotidase, cytosolic II): implicated, IAGP

Disease: hereditary spastic paraplegia 45
A hereditary spastic paraplegia that has material basis in mutation in the NT5C2 gene on chromosome 10q24.
Identifier: DOID:0110797
Synonyms: autosomal recessive spastic paraplegia 45; autosomal recessive spastic paraplegia type 45; autosomal recessive spastic paraplegia type 65; SPG45; SPG65
Parent terms: is a autosomal recessive disease; is a hereditary spastic paraplegia
